ASMTL-AS1 (ASMTL antisense RNA 1)
Homo sapiens, LncTarD

Positively regulated targets (2):
- LAMC1 (laminin subunit gamma 1): Hepatocellular carcinoma, ceRNA(miR-1343-3p), cell proliferation(+);cell migration(+);apoptosis process(-); PMID 34859735
- FOXO1 (forkhead box O1): Papillary thyroid carcinoma, ceRNA(miR-93-3p), cell growth(-); Papillary thyroid carcinoma, ceRNA(miR-660), cell growth(-); PMID 31953163
